# bridge cell

Organism: Drosophila melanogaster
Source: Alliance of Genome Resources curated wild-type expression

A mesodermal cell that is located in the posterior-lateral margin of a tracheal metamere from early in embryonic stage 12, adjacent to the just-forming dorsal trunk posterior branch (FBbt:00000223). During late stage 12 and stage 13, it forms a bridge between the dorsal trunk posterior branch (FBbt:00000223) of one tracheal metamere and the anterior branch (FBbt:00000213) of the adjacent (posterior) metamere. Following fusion during stage 14, this cell becomes displaced from the trachea.

Genes expressed here (4):
- bnl (branchless): (embryonic stage 12, RNA in situ) PMID:16007069
- exd (extradenticle): (embryonic stage 12, immunohistochemistry) PMID:16007069
- hb (hunchback): (embryonic stage 11, RNA in situ) PMID:10970878; (embryonic stage 13, RNA in situ) PMID:10970878; 7 more
- hth (homothorax): (embryonic stage 12, immunohistochemistry) PMID:16007069

Identifier: FBbt:00007587
Synonyms: tracheal fusion bridge cell
Parent terms: is a somatic precursor cell; is a trunk mesoderm derivative
